Relations of Homo sapiens BANF1 in curated interaction databases, through Pathway Commons

BANF1 interacts with ACE2 (BioGRID) [PMID 34709727]; ACIN1 (BioGRID) [PMID 19759913]; ACTL6A (BioGRID) [PMID 19759913]; AIM2 (IntAct/BioGRID) [PMID 25665578]; ANKLE1 (IntAct) [PMID 22399800]; ANLN (BioGRID) [PMID 31586073]; ANO7 (BioGRID) [PMID 32176628]; APEX1 (BioGRID) [PMID 28986522]; APTX (BioGRID) [PMID 19759913]; ASPSCR1 (BioGRID) [PMID 26344197]; ATG16L1 (BioGRID) [PMID 30196744]; ATP5PF (BioGRID) [PMID 19759913]; ATP6V1A (IntAct) [PMID 21674799]; ATP6V1B1 (BioGRID) [PMID 21674799]; AURKB (BioGRID) [PMID 31586073]; BANF2 (IntAct/BioGRID) [PMID 32296183, 33961781]; BAP1 (BioGRID) [PMID 35446349]; BCL7C (BioGRID) [PMID 19759913]; BET1 (IntAct/BioGRID) [PMID 29568061]; BMI1 (IntAct/BioGRID) [PMID 26468281, 34316702]; BRD2 (BioGRID) [PMID 30554943]; BRD3 (BioGRID) [PMID 30554943]; BRD4 (BioGRID) [PMID 30554943, 32416067]; BRDT (BioGRID) [PMID 30554943]; BTF3 (BioGRID) [PMID 33644029].
BANF1 interacts with CANX (IntAct/BioGRID) [PMID 29568061]; CBL (BioGRID) [PMID 36470425]; CBX1 (IntAct/BioGRID) [PMID 19759913, 26496610]; CBX3 (BioGRID) [PMID 19759913]; CD2BP2 (BioGRID) [PMID 19759913]; CD81 (IntAct) [PMID 26212323]; CDK5RAP3 (IntAct) [PMID 17353931]; CDK9 (BioGRID) [PMID 26209609]; CHAF1B (BioGRID) [PMID 19759913]; CHD4 (BioGRID) [PMID 19759913]; CHMP4B (BioGRID) [PMID 31586073]; CHMP4C (BioGRID) [PMID 31586073]; CIT (BioGRID) [PMID 31586073]; CLEC4D (BioGRID) [PMID 34709727]; CLEC4E (BioGRID) [PMID 34709727]; CNTROB (IntAct/BioGRID) [PMID 26638075]; COMMD3 (IntAct/BioGRID) [PMID 30833792]; COX15 (IntAct/BioGRID) [PMID 29128334]; CRX (BioGRID/HPRD) [PMID 12215455]; CTSL (BioGRID) [PMID 34709727]; CUL3 (BioGRID) [PMID 35563538]; CUL4A (BioGRID) [PMID 19759913]; DDB1 (BioGRID) [PMID 19759913]; DDB2 (BioGRID) [PMID 19759913]; DDHD1 (IntAct/BioGRID) [PMID 30021884].
BANF1 interacts with DDRGK1 (BioGRID) [PMID 32160526]; DLD (IntAct/BioGRID) [PMID 29128334]; DNAJC2 (BioGRID) [PMID 26344197]; DPF2 (BioGRID) [PMID 19759913]; DPP4 (BioGRID) [PMID 34709727]; DPY30 (BioGRID) [PMID 19759913]; ECT2 (BioGRID) [PMID 31586073]; EHMT2 (BioGRID) [PMID 19759913, 22127260]; EMD (BIND/IntAct/BioGRID/HPRD) [PMID 11792821, 11792822, 12163176, 17620012, 19789182, 22399800 and 5 more]; EPHA1 (IntAct/BioGRID) [PMID 35384245]; EPHA4 (IntAct/BioGRID) [PMID 35384245]; EPHA5 (IntAct/BioGRID) [PMID 35384245]; EPHA7 (IntAct/BioGRID) [PMID 35384245]; EPHA8 (IntAct/BioGRID) [PMID 35384245]; EPHB2 (IntAct/BioGRID) [PMID 35384245]; ERBIN (BioGRID) [PMID 15123239]; ESR1 (IntAct/BioGRID) [PMID 31527615]; EVC2 (BioGRID) [PMID 19759913]; EYA1 (IntAct/BioGRID) [PMID 27880917]; FBL (BioGRID) [PMID 22939629]; FGFR2 (IntAct/BioGRID) [PMID 35384245]; FGFR3 (IntAct/BioGRID) [PMID 35384245]; FLNA (BioGRID) [PMID 19759913]; FLT1 (IntAct/BioGRID) [PMID 35384245]; FLT3 (IntAct/BioGRID) [PMID 35384245].
BANF1 interacts with FOXA1 (BioGRID) [PMID 30572598]; FOXL2 (BioGRID) [PMID 22544055]; FURIN (BioGRID) [PMID 34709727]; FZR1 (BioGRID) [PMID 33306668]; G3BP1 (BioGRID) [PMID 26777405]; GATA2 (IntAct/BioGRID) [PMID 35140242]; GRHL1 (IntAct) [PMID 35013237]; H1-1 (BioGRID) [PMID 16203725]; H1-2 (BioGRID) [PMID 16203725]; H2AZ1 (BioGRID) [PMID 35271311]; H2BC10 (BioGRID) [PMID 34079125]; H2BC21 (BioGRID) [PMID 35271311]; H2BC4 (BioGRID) [PMID 34079125]; H2BC6 (BioGRID) [PMID 34079125]; H2BC7 (BioGRID) [PMID 34079125]; H2BC8 (BioGRID) [PMID 34079125]; H3C1 (IntAct/BioGRID) [PMID 16203725, 16622419, 25281560]; H3C10 (IntAct/BioGRID) [PMID 16203725, 16622419, 25281560]; H3C11 (IntAct/BioGRID) [PMID 16203725, 16622419, 25281560]; H3C12 (IntAct/BioGRID) [PMID 16203725, 16622419, 25281560]; H3C2 (IntAct/BioGRID) [PMID 16203725, 16622419, 25281560]; H3C3 (IntAct/BioGRID) [PMID 16203725, 16622419, 25281560]; H3C4 (IntAct/BioGRID) [PMID 16203725, 16622419, 25281560]; H3C6 (IntAct/BioGRID) [PMID 16203725, 16622419, 25281560]; H3C7 (IntAct/BioGRID) [PMID 16203725, 16622419, 25281560].
BANF1 interacts with H3C8 (IntAct/BioGRID) [PMID 16203725, 16622419, 25281560]; H4C1 (BioGRID) [PMID 30804502]; H4C11 (BioGRID) [PMID 30804502]; H4C12 (BioGRID) [PMID 30804502]; H4C13 (BioGRID) [PMID 30804502]; H4C14 (BioGRID) [PMID 30804502]; H4C15 (BioGRID) [PMID 30804502]; H4C16 (BioGRID) [PMID 30804502]; H4C2 (BioGRID) [PMID 30804502]; H4C3 (BioGRID) [PMID 30804502]; H4C4 (BioGRID) [PMID 30804502]; H4C5 (BioGRID) [PMID 30804502]; H4C6 (BioGRID) [PMID 30804502]; H4C8 (BioGRID) [PMID 30804502]; H4C9 (BioGRID) [PMID 30804502]; HDAC1 (BioGRID) [PMID 19759913]; HDAC2 (BioGRID) [PMID 19759913]; HDAC6 (BioGRID) [PMID 35676659]; HEXIM1 (BioGRID) [PMID 29845934]; HLA-B (IntAct) [PMID 17353931]; HMGA1 (BioGRID) [PMID 19759913, 35271311]; HMGN5 (BioGRID) [PMID 35271311]; HNRNPC (BioGRID) [PMID 19759913]; HNRNPD (BioGRID) [PMID 19759913]; HSPA1A (BioGRID) [PMID 19759913].
BANF1 interacts with HSPA1B (BioGRID) [PMID 19759913]; HSPA7 (BioGRID) [PMID 19759913]; IFITM1 (BioGRID) [PMID 34709727]; IFITM3 (BioGRID) [PMID 34709727]; IGF2BP3 (BioGRID) [PMID 35031058]; INPPL1 (BioGRID) [PMID 35271311]; KIF14 (BioGRID) [PMID 31586073]; KIF20A (BioGRID) [PMID 31586073]; KIF23 (BioGRID) [PMID 31586073]; KRT16 (BioGRID) [PMID 19759913]; LMNA (IntAct/BioGRID) [PMID 19759913, 25948554, 29568061, 35271311]; LMNB1 (BioGRID) [PMID 35271311]; LMNB2 (BioGRID) [PMID 19759913]; LUC7L3 (BioGRID) [PMID 22939629]; LUZP4 (BioGRID) [PMID 25662211]; MAPT (IntAct) [PMID 35063084]; MDC1 (BioGRID) [PMID 19759913]; MERTK (IntAct/BioGRID) [PMID 35384245]; MET (IntAct/BioGRID) [PMID 35384245]; METTL14 (IntAct/BioGRID) [PMID 29507755]; MTA2 (BioGRID) [PMID 19759913]; MYC (BioGRID) [PMID 35013218]; MYCN (BioGRID) [PMID 35013218]; NGB (BioGRID) [PMID 31405213]; NKX2-1 (BioGRID) [PMID 28192407].
BANF1 interacts with NR2C2 (BioGRID) [PMID 30463901]; NTRK3 (IntAct/BioGRID) [PMID 35384245]; NUCKS1 (BioGRID) [PMID 35271311]; NUMA1 (BioGRID) [PMID 19759913, 35271311]; NUP35 (BioGRID) [PMID 32344865]; NUPR1 (BioGRID) [PMID 32780723]; PAEP (BioGRID) [PMID 19759913]; PARP1 (BioGRID) [PMID 19759913, 35271311]; PKM (BioGRID) [PMID 19759913]; PLEKHA2 (BioGRID) [PMID 19786618]; POU2F1 (BioGRID) [PMID 27465491, 35271311]; PPP1CC (BioGRID) [PMID 30344098]; PPP4C (IntAct/BioGRID) [PMID 26496610]; PRC1 (BioGRID) [PMID 31586073]; PSIP1 (BioGRID) [PMID 19759913]; PTBP3 (IntAct) [PMID 22575643]; PWWP2A (IntAct/BioGRID) [PMID 30021884]; PXN (BIND) [PMID 15163412]; RAB9A (IntAct/BioGRID) [PMID 29568061]; RALBP1 (IntAct/BioGRID) [PMID 31980649]; RB1CC1 (BioGRID) [PMID 34226595]; RBBP4 (BioGRID) [PMID 19759913]; RBBP7 (BioGRID) [PMID 19759913]; RBM39 (BioGRID) [PMID 28302793]; RBX1 (BioGRID) [PMID 30349055].
BANF1 interacts with RECQL (BioGRID) [PMID 19759913]; RNF113A (BioGRID) [PMID 35819319]; RPL10 (IntAct/BioGRID) [PMID 26496610]; SDHA (IntAct/BioGRID) [PMID 29128334]; SET (BioGRID) [PMID 22127260]; SMARCA2 (BioGRID) [PMID 19759913]; SMARCC2 (BioGRID) [PMID 19759913]; SMARCE1 (BioGRID) [PMID 19759913]; SMOC2 (BioGRID) [PMID 19759913]; SNRPD3 (BioGRID) [PMID 19759913]; SOAT1 (IntAct/BioGRID) [PMID 29128334]; SOD1 (IntAct/BioGRID) [PMID 29128334]; SOX2 (IntAct/BioGRID) [PMID 35140242]; SOX4 (BioGRID) [PMID 25969425]; SP1 (IntAct/BioGRID) [PMID 35140242]; SPICE1 (IntAct/BioGRID) [PMID 26638075]; SRF (IntAct) [PMID 35016035]; SSBP3 (IntAct/BioGRID) [PMID 30833792]; SSRP1 (BioGRID) [PMID 35271311]; STAT3 (IntAct/BioGRID) [PMID 35140242]; STYX (IntAct/BioGRID) [PMID 28007894]; SUB1 (BioGRID) [PMID 19759913]; TAGLN (IntAct) [PMID 32774160]; TMPO (IntAct/BioGRID/HPRD) [PMID 10393804, 22399800, 22939629]; TMPRSS2 (BioGRID) [PMID 34709727].
BANF1 interacts with TNF (BioGRID) [PMID 27545878]; TNIP1 (BioGRID) [PMID 36898370]; TOP1 (BioGRID) [PMID 35271311]; TOP2A (BioGRID) [PMID 35271311]; TOP3B (BioGRID) [PMID 34709727, 35748872]; TRA2B (BioGRID) [PMID 19759913]; TRIM31 (BioGRID) [PMID 34650049]; TRIM67 (BioGRID) [PMID 36215168]; TUFM (BioGRID) [PMID 19759913]; UFL1 (BioGRID) [PMID 32807901]; USP14 (BioGRID) [PMID 30425250]; VDAC1 (IntAct/BioGRID) [PMID 29128334]; VPS13C (BioGRID) [PMID 35271311]; VRK1 (BioGRID) [PMID 28927264]; VRK3 (BioGRID) [PMID 28927264]; XPC (BioGRID) [PMID 19759913]; ZFP36L2 (BioGRID) [PMID 29449217]; ZNF428 (BioGRID) [PMID 19759913]; ZRANB1 (BioGRID) [PMID 35944360].
BANF1 is in a complex with ACTB (CORUM) [PMID 17620012]; BANF2 (CORUM) [PMID 16337940]; BCCIP (CORUM) [PMID 17620012]; CDC37 (CORUM) [PMID 17620012]; EMD (CORUM) [PMID 17620012]; G3BP1 (CORUM) [PMID 17620012]; H1-1 (CORUM) [PMID 17620012]; H3C1 (CORUM) [PMID 17620012]; H3C10 (CORUM) [PMID 17620012]; H3C11 (CORUM) [PMID 17620012]; H3C12 (CORUM) [PMID 17620012]; H3C2 (CORUM) [PMID 17620012]; H3C3 (CORUM) [PMID 17620012]; H3C4 (CORUM) [PMID 17620012]; H3C6 (CORUM) [PMID 17620012]; H3C7 (CORUM) [PMID 17620012]; H3C8 (CORUM) [PMID 17620012]; HDAC1 (CORUM) [PMID 17620012]; HDAC3 (CORUM) [PMID 17620012]; HNRNPK (CORUM) [PMID 17620012]; LMNB1 (CORUM) [PMID 17620012]; LMO7 (CORUM) [PMID 17620012]; LSM2 (CORUM) [PMID 17620012]; LSM8 (CORUM) [PMID 17620012]; RBL1 (CORUM) [PMID 17620012].
BANF1 is in a complex with SAP130 (CORUM) [PMID 17620012]; SNRPD1 (CORUM) [PMID 17620012]; SSB (CORUM) [PMID 17620012]; TMPO (CORUM) [PMID 16337940]; YWHAB (CORUM) [PMID 17620012]; YWHAE (CORUM) [PMID 17620012]; ZRANB2 (CORUM) [PMID 17620012].